Organism: Homo sapiens
Source: miEAA, NPInter mature

microRNAs (4):
- hsa-miR-129-5p
- hsa-miR-202-3p
- hsa-miR-143-3p
- hsa-miR-384

microRNA set: FAM13A-AS1
